negative regulation of vasculogenesis (GO:2001213)
Mus musculus, miEAA, GO Annotations indirect mature

microRNAs (3):
mmu-miR-181a-5p, mmu-miR-182-3p, mmu-miR-758-3p
